colorectal carcinoma
Rattus norvegicus, Alliance of Genome Resources disease annotations

A colorectal cancer that arises from the colon or rectum and invades through the muscularis mucosa into the submucosa.

Identifier: DOID:0080199
Synonyms: colorectal carcinomas
Parent terms: is a carcinoma; is a colorectal cancer
Child terms with annotated genes: colorectal adenocarcinoma (119)
Evidence codes: IEA electronic annotation; IEP expression pattern; IMP mutant phenotype

Associated genes (65):
- Actr2 (actin related protein 2): marker via orthology, IEA based on ACTR2 (Hsa)
- Actr3 (actin related protein 3): marker via orthology, IEA based on ACTR3 (Hsa)
- Ager (advanced glycosylation end product-specific receptor): marker, IEP PMID:22467055
- Akap12 (A-kinase anchoring protein 12): implicated via orthology, IEA based on AKAP12 (Hsa)
- Antxr1 (ANTXR cell adhesion molecule 1): implicated via orthology, IEA based on ANTXR1 (Hsa)
- Axin2 (axin 2): marker via orthology, IEA based on AXIN2 (Hsa)
- Birc3 (baculoviral IAP repeat-containing 3): implicated via orthology, IEA based on BIRC3 (Hsa)
- Bmi1 (BMI1 proto-oncogene, polycomb ring finger): implicated via orthology, IEA based on BMI1 (Hsa)
- Brca1 (BRCA1, DNA repair associated): marker via orthology, IEA based on BRCA1 (Hsa)
- Brca2 (BRCA2, DNA repair associated): marker via orthology, IEA based on BRCA2 (Hsa)
- Brd7 (bromodomain containing 7): marker via orthology, IEA based on BRD7 (Hsa)
- Ca12 (carbonic anhydrase 12): marker via orthology, IEA based on CA12 (Hsa)
- Ca2 (carbonic anhydrase 2): marker via orthology, IEA based on CA2 (Hsa)
- Calu (calumenin): marker via orthology, IEA based on CALU (Hsa)
- Cat (catalase): marker, IEP PMID:29229353
- Cbx7 (chromobox 7): marker via orthology, IEA based on CBX7 (Hsa)
- Cd59b (CD59b molecule): implicated, IMP PMID:12909127 | implicated via orthology, IEA based on CD59 (Hsa)
- Cdc14a (cell division cycle 14A): implicated via orthology, IEA based on CDC14 (Sce)
- Cdc14b (cell division cycle 14B): implicated via orthology, IEA based on CDC14 (Sce)
- Chi3l1 (chitinase 3 like 1): marker via orthology, IEA based on CHI3L1 (Hsa)
- Csf1r (colony stimulating factor 1 receptor): marker via orthology, IEA based on CSF1R (Hsa)
- Cxcr4 (C-X-C motif chemokine receptor 4): marker via orthology, IEA based on CXCR4 (Hsa)
- Efnb2 (ephrin B2): implicated via orthology, IEA based on EFNB2 (Hsa)
- Ercc6 (ERCC excision repair 6, chromatin remodeling factor): implicated via orthology, IEA based on ERCC6 (Hsa)
- Ezh2 (enhancer of zeste 2 polycomb repressive complex 2 subunit): marker via orthology, IEA based on EZH2 (Hsa)
- Fubp1 (far upstream element binding protein 1): marker via orthology, IEA based on FUBP1 (Hsa)
- Gpx2 (glutathione peroxidase 2): marker via orthology, IEA based on GPX2 (Hsa)
- Gpx3 (glutathione peroxidase 3): marker via orthology, IEA based on GPX3 (Hsa)
- Gstm1 (glutathione S-transferase mu 1): implicated via orthology, IEA based on GSTM1 (Hsa)
- Gstm2 (glutathione S-transferase mu 2): implicated via orthology, IEA based on GSTM1 (Hsa)
- Gstt1 (glutathione S-transferase theta 1): implicated via orthology, IEA based on GSTT1 (Hsa)
- Hnrnpm (heterogeneous nuclear ribonucleoprotein M): marker via orthology, IEA based on HNRNPM (Hsa)
- Il2 (interleukin 2): marker, IEP PMID:29229353
- Il6 (interleukin 6): marker, IEP PMID:29229353
- Itgb3 (integrin subunit beta 3): marker via orthology, IEA based on ITGB3 (Hsa)
- Jak2 (Janus kinase 2): marker, IEP PMID:29229353
- Mapk14 (mitogen activated protein kinase 14): implicated via orthology, IEA based on MAPK14 (Hsa)
- Mbd4 (methyl-CpG binding domain 4 DNA glycosylase): implicated via orthology, IEA based on MBD4 (Hsa)
- Mir152 (microRNA 152): implicated via orthology, IEA based on MIR152 (Hsa)
- Msh3 (mutS homolog 3): implicated via orthology, IEA based on MSH3 (Hsa)
- Msh6 (mutS homolog 6): implicated via orthology, IEA based on MSH6 (Hsa), MSH6 (Sce)
- mt-Co2 (cytochrome c oxidase II, mitochondrial): marker, IEP PMID:29229353
- Myd88 (MYD88, innate immune signal transduction adaptor): implicated via orthology, IEA based on MYD88 (Hsa)
- Ncoa2 (nuclear receptor coactivator 2): implicated via orthology, IEA based on NCOA2 (Hsa) | marker via orthology, IEA based on NCOA2 (Hsa)
- Nf1 (neurofibromin 1): marker via orthology, IEA based on NF1 (Hsa)
- Phf6 (PHD finger protein 6): marker via orthology, IEA based on PHF6 (Hsa)
- Pik3ca (phosphatidylinositol-4,5-bisphosphate 3-kinase, catalytic subunit alpha): implicated via orthology, IEA based on PIK3CA (Hsa)
- Psmb9 (proteasome 20S subunit beta 9): marker via orthology, IEA based on PSMB9 (Hsa)
- Ptprb (protein tyrosine phosphatase, receptor type, B): implicated via orthology, IEA based on PTPRB (Hsa)
- Rac1 (Rac family small GTPase 1): marker via orthology, IEA based on RAC1 (Hsa)
- Rad21 (RAD21 cohesin complex component): marker via orthology, IEA based on RAD21 (Hsa)
- Selenoh (selenoprotein H): marker via orthology, IEA based on SELENOH (Hsa)
- Selenop (selenoprotein P): marker via orthology, IEA based on SELENOP (Hsa)
- Selenos (selenoprotein S): marker via orthology, IEA based on SELENOS (Hsa)
- Sephs2 (selenophosphate synthetase 2): marker via orthology, IEA based on SEPHS2 (Hsa)
- Sh2b3 (SH2B adaptor protein 3): marker via orthology, IEA based on SH2B3 (Hsa)
- Smad4 (SMAD family member 4): marker via orthology, IEA based on SMAD4 (Hsa)
- Smarcc1 (SWI/SNF related BAF chromatin remodeling complex subunit C1): marker via orthology, IEA based on SMARCC1 (Hsa)
- Src (SRC proto-oncogene, non-receptor tyrosine kinase): marker via orthology, IEA based on SRC (Hsa)
- Stat3 (signal transducer and activator of transcription 3): marker, IEP PMID:29229353
- Strap (serine/threonine kinase receptor associated protein): implicated via orthology, IEA based on STRAP (Hsa)
- Tp53 (tumor protein p53): implicated via orthology, IEA based on TP53 (Hsa)
- Txnrd3 (thioredoxin reductase 3): marker via orthology, IEA based on TXNRD3 (Hsa)
- Xpo1 (exportin 1): marker via orthology, IEA based on XPO1 (Hsa)
- Xrcc1 (X-ray repair cross complementing 1): implicated via orthology, IEA based on XRCC1 (Hsa)

Further genes annotated to more specific terms (103):
Abcb1a, Abcb1b, Abhd5, Anxa7, Apc, Arpc2, Bax, Bax-ps2, Bcl2, Bcl2l1, Bcl2l2, Birc7, Borcs5, Braf, Brd8, Ccdc17, Cd44, Chd4, Ctnnb1, Cyp24a1, Cyp4f1, Cyp4f37, Cyp4f5, Cyp4f6, Daxx,
Dnmt3b, Dok3, Eef2, Emx2, Erbb3, Fam151a, Fech, Fgfr2, Flt3, Fos, Fosl1, Fosl2, Foxa1, Gata1, Gata6, Gjb3, Gpx4, Gsk3b, Gstk1, Gsto1, Gstp1, Hmgb1, Hpca, Ier2, Il16,
Jun, Junb, Kcnh1, Kdm6a, Kdr, Kmt2b, Lox, Map2k7, Mapk1, Mapk3, Mapk8, Mgmt, Mir155, Mir31, Mmp2, Mmp9, Nod2, Nos2, Pcsk4, Pcsk5, Pfas, Pik3r3, Rab24, Raf1, Rgs5,
Rictor, Rnaset2, Rnaset2-ps1, Rsph1, Runx1, Slc22a18, Slc7a5, Smarcb1, Smc2, Socs1, Srsf4, Srsf5, Srsf6, Stat1, Stat4, Stat5a, Stat5b, Stat6, Stra6, Tet2, Tgfb1, Tp73, Tpst1, Tyms, Ubr5,
Utp23, Vegfc, Yme1l1
